NFE2 (nuclear factor, erythroid 2)
Homo sapiens, ChEA3 tissue library, pancreas

Content: genes co-expressed with the factor in samples of this tissue

Co-expressed genes (300):
BIN2, PIP4K2A, PLEK, BTK, SLFN14, PRKCB, TRIM58, FYB1, ANO2, RAB8A, FLI1, WIPF1, SPIC, CLEC12A, DAPP1, GGTA1P, SCLT1, BANK1, NRGN, H3C10, RUFY1, PSTPIP2, PF4, ANKRD55, TUBB1,
CAVIN2, RGS10, GFI1B, P2RY12, CST7, TAL1, TASL, MORC3, OR2W3, FCER1G, JAK2, LGALS12, CASP5, CLEC1B, FRMD3, RAB37, IRAG2, MAX, PRKCQ, MTURN, TIPE2, GP9, ATP8B4, CD226, APLF,
F13A1, H2AC6, LYL1, FLACC1, CD244, STON2, PADI4, RGS18, ARHGDIB, GRAP2, AKAP19, ADGRE1, PTCRA, TFEC, MEF2C, CXCR2P1, PIK3CG, CALHM6, PRKAR2B, RP11-206L10.8, ACRBP, LRRK2, XK, DDX11L9, LCP2,
CMTM2, CD40LG, STAP1, RAP1B, TUBA8, RHAG, HACD4, LY86, GMPR, SPX, STX11, MBNL1, CCL5, GIMAP8, CTSW, NCF1B, DOK2, RP3-370M22.8, AC013264.1, ARHGAP6, CMTM5, FAM30B, RGS6, NEXN, APBB1IP,
MEOX2, BEND2, GP1BB, XXBAC-BCX360G3.2, XXBAC-BPG554J19.2, COL24A1, GAB3, MPIG6B, PPBP, BTNL10P, LYN, STON1-GTF2A1L, KIF2A, GP1BA, KLHDC1, CXCR1, TMEM71, CTD-3092A11.3, TREML1, CD300E, H2BC7, KLF1, LY6G6E, FGL2, PCYT1B,
TRGC2, PHOSPHO1, FAM30C, MYL4, H4C13, STK4, EPB41, MFAP3L, SNX20, ZNF438, ALOX12, IPCEF1, SNAP23, SEPTIN6, CYRIA, CELF2, MPEG1, BCL2A1, KLRB1, PKHD1L1, PPBPP2, XXBAC-BPG541D20.6, EHD3, AIF1, MED12L,
C1orf162, FPR1, MCEMP1, ITGA2B, MNDA, FAM13B, TNFSF8, SIAH2, NIN, EVI2A, ZEB2, TBC1D31, RP11-632K20.7, MPP1, FCGR3B, NLRC4, MORC1, CYBB, UBE2Q2, PCMTD1, SH3BGRL2, SEMA4D, DNM3, H2BC9, LANCL3,
FCN1, H3C11, CNST, TRBV28, MMD, SH3BGRL, IRAK3, JAML, GAPT, TLK1, WDR44, BTLA, ARHGEF6, GPSM3, ANGPT1, CLEC4D, GP5, NT5C3A, S100A12, SIGLEC9, CASP1, MYCT1, C17orf67, PTPN12, CD300LB,
RP11-1180F24.1, DOCK2, GMFG, GIMAP6, LIMS1, AOAH, NCF1, FASLG, ENKUR, C19orf38, RRM2P3, HBQ1, GIMAP2, RP11-142C4.5, EGF, H2AC8, GNG8, UBASH3A, SP140, PYHIN1, LY6G6F, MAP3K7CL, ACER2, IL18RAP, AL078584.1,
CYTIP, DDX11L10, CD5L, PTP4A2P2, TXK, GZMA, ITGB3, CD96, CX3CR1, FAM107A, TNNC2, TRBV7-5, ARHGAP25, MEFV, RNASE2, GIMAP7, QTMAN, P2RY10, AC004076.9, AC005086.3, PTPN22, EVI2B, GIMAP4, NAP1L1, TYROBP,
GIMAP5, GVINP1, MIER1, SH2D1A, BBOF1, SAMSN1, SAXO6, SBSPON, LILRA1, AQP9, DNASE1L3, DOCK8, CABP5, MBNL3, GPR174, GASK1A, FGR, P2RY13, BCL2L2-PABPN1, RCSD1, NCF4, CLEC2L, CD48, AP1S2, PLEKHA8P1,
GZMB, TAGAP, CD28, TRGV8, SLA, IKZF1, AC009950.1, SLC9A9, TMEM140, ZNF75A, CCDC175, HCK, DAB2, SPTA1, CD86, AP000705.8, PILRA, AC079325.6, TRIM10, LUC7L2, XXBAC-BPG32J3.20, RASA3, NCF2, NCR1, CA1
